microRNA set: plant ovule development (GO:0048481)
Species: Arabidopsis thaliana
Database: miEAA, GO Annotations indirect mature

microRNAs (4):
- ath-miR173-5p
- ath-miR172d-3p
- ath-miR172b-3p
- ath-miR172c
